Organism: Xenopus tropicalis
Source: Alliance of Genome Resources disease annotations
Evidence codes: IEA electronic annotation

Associated genes (1):
- nek1 (NIMA-related kinase 1): implicated via orthology, IEA based on NEK1 (Hsa)

Disease: orofaciodigital syndrome II
An orofaciodigital syndrome that is characterized by cleft lip/palate, lobulated tongue with nodules, dental anomalies including tooth agenesis, maxillary hypoplasia, conductive hearing loss, and poly-, syn-, and brachydactyly that has material basis in compound heterozygous mutation in the NEK1 gene on chromosome 4q33.
Identifier: DOID:0060959
Synonyms: Mohr Syndrome; Oral-facial-digital syndrome, type 2; Oral Facial Digital Syndrome, Type II; orofaciodigital syndrome 2
Parent terms: is a autosomal recessive disease; is a orofaciodigital syndrome
